Organism: Homo sapiens
Source: Harmonizome dataset HMDB Metabolites of Enzymes
Set type: metabolite
Association: protein-metabolite associations by manual literature curation
Measurement: association by literature curation

Genes (34):
APOA1, APOA4, APOA5, APOB, APOC3, APOE, CD36, CEL, CES1, CETP, CPT1A, CPT1B, CPT2, DGAT1, DGAT2, LIPA, LIPC, LIPE, LIPF, LIPG, LPL, MGLL, MOGAT1, MOGAT2, MOGAT3,
MTTP, P4HB, PLB1, PNLIP, PNLIPRP1, PNLIPRP2, PNPLA3, PNPLA4, SLC27A1

Gene set: TG(18:1(9Z)/24:1(15Z)/20:4(8Z,11Z,14Z,17Z))
Link: http://www.hmdb.ca/metabolites/HMDB49996
